Organism: Homo sapiens
Source: Probes & Drugs

Targets (5):
- CTDSP1 (CTD small phosphatase 1): biochemical pActivity 5.27
- MMP2 (matrix metallopeptidase 2): biochemical pActivity 4.9
- POLB (DNA polymerase beta): biochemical pActivity 5.0
- PSMD14 (proteasome 26S subunit, non-ATPase 14): biochemical pActivity 4.61
- TDP1 (tyrosyl-DNA phosphodiesterase 1): biochemical pActivity 4.35

Compound: WAY-332995
